Organism: Drosophila melanogaster
Source: Alliance of Genome Resources curated wild-type expression

Genes expressed here (3):
- Dll (Distal-less): (embryonic stage 13, in situ reporter) PMID:17223100; (embryonic stage 12, in situ reporter) PMID:17223100; 1 more
- mys (myospheroid): (embryonic stage 14, immunohistochemistry) PMID:17223100
- wb (wing blister): (embryonic stage 14, immunohistochemistry) PMID:17223100; (embryonic stage 14, RNA in situ) PMID:17223100

Further genes annotated to more specific terms (5):
esg, NetB, sd, Ser, sna

Structure: dorsal thoracic disc primordium
Primordium of the embryo that will develop into a dorsal thoracic disc.
Identifier: FBbt:00001653
Parent terms: is a imaginal disc primordium; part of embryonic thoracic segment; part of late extended germ band embryo
Child terms with annotated genes: dorsal prothoracic disc primordium (1); dorsal mesothoracic disc primordium (4); dorsal metathoracic disc primordium (6)
